Rheumatic Diseases
Homo sapiens, Harmonizome dataset CTD Gene-Disease Associations

Link: http://ctdbase.org/detail.go?type=disease&acc=MESH:D012216
Set type: disease
Association: gene-disease associations by manual literature curation
Measurement: association by literature curation

Genes (17):
- CASP3 (caspase 3)
- PTGS2 (prostaglandin-endoperoxide synthase 2)
- CXCL8 (C-X-C motif chemokine ligand 8)
- IL6 (interleukin 6)
- TNF (tumor necrosis factor)
- CASP8 (caspase 8)
- BAX (BCL2 associated X, apoptosis regulator)
- IL1A (interleukin 1 alpha)
- UGT2B7 (UDP glucuronosyltransferase family 2 member B7)
- CYP3A4 (cytochrome P450 family 3 subfamily A member 4)
- NOS2 (nitric oxide synthase 2)
- RB1 (RB transcriptional corepressor 1)
- SOD2 (superoxide dismutase 2)
- IL1B (interleukin 1 beta)
- DDIT3 (DNA damage inducible transcript 3)
- SELL (selectin L)
- CDKN1A (cyclin dependent kinase inhibitor 1A)
